# Reduced tissue phosphomannomutase activity

Organism: Homo sapiens
Source: Human Phenotype Ontology gene annotations

Activity of the enzyme phosphomannomutase (EC 5.4.2.8) in tissues below the lower limit of normal. The activity can be measured in multiple tissues including leukocytes, fibroblasts, and liver.

Genes with this phenotype in their diseases (1):
- PMM2 (phosphomannomutase 2): PMM2-congenital disorder of glycosylation (OMIM:212065, 3/3)

Identifier: HP:6000781
Parent terms: is a Abnormal tissue enzyme concentration or activity
